Organism: Homo sapiens
Source: miEAA, NPInter mature

microRNAs (80):
hsa-miR-105-3p hsa-miR-125b-5p hsa-miR-1297 hsa-miR-1323 hsa-miR-1324 hsa-miR-134-5p hsa-miR-144-3p hsa-miR-16-1-3p hsa-miR-181a-3p hsa-miR-181b-5p hsa-miR-181c-3p hsa-miR-181d-5p hsa-miR-186-3p hsa-miR-188-3p hsa-miR-1912-3p hsa-miR-204-5p hsa-miR-205-3p hsa-miR-208a-3p hsa-miR-208b-3p hsa-miR-21-3p hsa-miR-211-5p hsa-miR-214-3p hsa-miR-216a-3p hsa-miR-216b-5p hsa-miR-26a-2-3p
hsa-miR-26b-3p hsa-miR-28-3p hsa-miR-30b-3p hsa-miR-3118 hsa-miR-3131 hsa-miR-3133 hsa-miR-3136-5p hsa-miR-3139 hsa-miR-3159 hsa-miR-3200-3p hsa-miR-330-3p hsa-miR-369-3p hsa-miR-4262 hsa-miR-4269 hsa-miR-4274 hsa-miR-4277 hsa-miR-4286 hsa-miR-4287 hsa-miR-4302 hsa-miR-4465 hsa-miR-466 hsa-miR-485-3p hsa-miR-490-3p hsa-miR-494-3p hsa-miR-499a-3p
hsa-miR-501-3p hsa-miR-502-3p hsa-miR-513a-3p hsa-miR-513c-5p hsa-miR-514b-3p hsa-miR-532-3p hsa-miR-543 hsa-miR-545-3p hsa-miR-548d-3p hsa-miR-548k hsa-miR-548n hsa-miR-548o-3p hsa-miR-548p hsa-miR-548v hsa-miR-551b-3p hsa-miR-561-3p hsa-miR-570-3p hsa-miR-589-3p hsa-miR-623 hsa-miR-624-3p hsa-miR-641 hsa-miR-654-3p hsa-miR-662 hsa-miR-665 hsa-miR-708-3p
hsa-miR-875-3p hsa-miR-9-3p hsa-miR-940 hsa-miR-98-5p hsa-miR-99b-3p

microRNA set: ETF1
